# OVOL3 (ovo like zinc finger 3)

Organism: Homo sapiens
Source: ChEA3 tissue library, adipose
Content: genes co-expressed with the factor in samples of this tissue

Co-expressed genes (300):
AP000889.1, GRPEL2P2, RP13-266I11.1, RP11-289I10.2, RP4-718P11.1, MRPS16P2, AC023347.2, RP11-710N8.3, RP5-1033K19.2, SMARCE1P4, AC009518.2, CTD-2267D19.7, TUBB8P3, RP11-299A16.1, RP11-159H20.3, MRPS21P9, LYPLA2P1, HMGN1P38, CKBP1, RP11-235E17.2, ASNSP4, RP11-609L3.2, RP11-147I11.1, RP4-756H11.4, SLC25A1P3,
EZH2P1, AC019178.2, RP11-94D20.1, SNX33P1, RP11-46I1.2, CTD-2533G20.1, TMEM256P2, RP11-1259L22.2, NDUFA5P3, RP11-7G12.2, RNF225, RP11-263I1.1, NF2, C16orf82, RP11-180P8.4, RP3-384D21.2, OR2D3, CTD-2315A10.1, H2BC4, CYCSP55, KRT18P54, AC006014.7, RP11-224O19.4, KATNBL1P3, MRPL35P1,
PPEF2, SBF1, CTB-75G16.1, HMGB1P7, RP11-841C19.1, OR13D3P, OR6C76, TXNP4, RP11-123C21.3, RP11-1100L3.4, RP11-555K12.2, AC006499.7, RP11-556O9.4, NRSN1, H2AC20, AC007325.3, AC023491.1, RP11-613M10.8, AC007064.25, RP11-57C13.5, H2AC10P, ATP5PBP6, PRUNE1P1, H1-4, SLC25A51P2,
RP11-700P18.2, H1-2, RP11-648M2.1, RP11-1017G21.3, SALL4P5, RP4-666O22.3, H4C8, H2AC18, GPR151, AC093106.6, BNIP3P8, AL022237.3, NCR3LG1, ZNF8-ERVK3-1, AC092568.1, ATP5PFP1, HMGN2P9, RP1-85D24.1, CPB2, RP11-648L3.1, LENEP, PLA2G10, FAM163B, S1PR3, RP11-350O14.18,
FREY1, ZFR2, HAUS1P2, EIF4A1, URB1, H2BC12L, EIF4A1P11, CIMAP1A, TIGD5, TAS1R3, CTD-2007H13.1, CRYGD, RP11-236P24.1, CYB5AP4, ARSF, H2AC21, RP1-13D10.5, RPL12P29, RP11-174F8.1, TMT1AP1, RP11-54C4.2, RP11-136C24.1, RIMBP3, PDLIM1P1, C19orf67,
RP11-448N11.2, CLPB, AC073465.3, SUMO2P16, SLC26A1, GCNT1P5, GOLGA3, MAPK9, EFCAB9, H4C3, RSPH9, RPL7AP65, RP11-44N12.4, POLR1A, ABHD16B, RP11-176H8.1, RP11-713C19.2, SNX18P27, SEBOX, TP73, KRTAP13-6P, RP13-362E11.3, CYP51A1P1, SF3B3, CTBP2P8,
RPS3AP44, H2AC7, PRDX2P3, RP11-467I20.4, H2AC6, KRT18P63, H2BC5, AC021876.4, RP11-560I19.2, AIG1P1, RP11-508N12.3, PRSS58, AC006077.4, FARP2, RP11-214O14.1, RPLP1P13, RP11-61F5.1, AL590762.6, AC067940.1, ATG12P2, NDUFB8P1, RP11-467J12.3, AL109923.1, AARS2, RP11-5P18.1,
AC090625.1, KRT8P9, GHC-210E9.2, RP11-405L18.4, RP11-757O6.6, RIMBP3B, VPS18, AL137164.1, H4C11, RP3-477O4.5, TP53RK, RBM15, TRIM49B, ABT1P1, MTCO2P30, WDR74, USP22, H2AC8, ZC3H12A, RP11-272L13.2, AL513412.1, FDXR, RP11-108A14.2, SP8, LRIT1,
NBAS, RP11-816B4.1, RP11-466F5.3, OR4C13, TTLL12, GCN1, FGF6, TTI1, ZNF646, APELA, AC004938.5, UNC93A, AC006987.5, AEN, RP11-472G23.3, H4C2, URB2, RP11-95P9.1, HIGD1AP15, C1GALT1P3, RNF152P1, AC063976.1, DNAJA1P2, RP11-589F5.4, NUP98,
RP4-535B20.2, QRICH2, DNM1P47, RP11-1021N1.1, TRIO, RP11-506H20.2, ZNF79, DHX30, UBASH3B, RP11-142L1.3, JMJD4, RPSAP73, FAM151A, SLC35G6, LGR6, SCAP, HSPA8, CRELD2, RPL39P26, RP11-447H19.4, ACTG1P18, PRAMEF34P, SNTG1, PNPO, RP5-849H19.2,
SHMT1P1, KLHL11, POMK, MRPS36P1, RP5-875H3.2, RP13-461N9.2, VDAC1P6, GAGE12E, CDKN1A, AF224669.3, ZNF124, RP13-672B3.5, H3C6, AC010904.1, SLC6A15, RP11-208G20.3, PCED1CP, POR, NUP155, TAS2R19, RP11-333E13.4, MAD1L1, RBMY2OP, GNB1L, RP5-1100E15.4,
GNL3L, VN1R46P, H2AC19, SLC7A5P2, BTF3P12, TRIM39-RPP21, RPSAP27, H2BC11, KB-1517D11.2, RP11-767L7.2, RP11-235P11.1, ZFHX3, RP11-39E3.5, PCDHGB8P, TPGS1, RPS11P5, RP11-1281K21.1, PGAM1P4, XPO5, RP11-742D12.1, AC015977.5, OR12D3, RP11-5N19.3, RP11-644F5.12, EPHA3
